GO term: dendritic cell chemotaxis
Species: Sus scrofa
Database: Gene Ontology annotations
Description: The movement of a dendritic cell in response to an external stimulus.
Identifier: GO:0002407
Parent terms: is a leukocyte chemotaxis; is a dendritic cell migration
Child terms with annotated genes: myeloid dendritic cell chemotaxis (1)
Aspect: biological process
Evidence codes: IEA electronic annotation

Genes annotated directly: involved in, IEA (4):
CCL19, GPR183, TRPM2, TRPM4
